PHF21A (Homo sapiens): relations recorded in curated interaction databases

PHF21A interacts with ABCD3 (BioGRID) [PMID 34709266]; ACACA (BioGRID) [PMID 34709266]; ACACB (BioGRID) [PMID 34709266]; AHNAK (BioGRID) [PMID 34709266]; AKAP1 (BioGRID) [PMID 34709266]; AKAP8L (BioGRID) [PMID 34709266]; ALMS1 (BioGRID) [PMID 34709266]; AMOT (BioGRID) [PMID 34709266]; ANAPC1 (BioGRID) [PMID 34709266]; ANKFY1 (BioGRID) [PMID 34709266]; ANKHD1 (BioGRID) [PMID 34709266]; ANKRD28 (BioGRID) [PMID 34709266]; ANKRD52 (BioGRID) [PMID 34709266]; APC (BioGRID) [PMID 34709266]; AR (IntAct/BioGRID) [PMID 33640491]; ARAF (BioGRID) [PMID 34709266]; ARHGAP21 (BioGRID) [PMID 34709266]; ARID5B (BioGRID) [PMID 34709266]; ARRB2 (BioGRID) [PMID 34709266]; ASCC3 (BioGRID) [PMID 34709266]; ATG2B (BioGRID) [PMID 34709266]; BANP (IntAct/BioGRID) [PMID 25416956, 31515488, 32296183]; BAP1 (BioGRID) [PMID 34709266]; BCOR (BioGRID) [PMID 34709266]; BCORL1 (BioGRID) [PMID 34709266].
PHF21A interacts with BCR (BioGRID) [PMID 34709266]; BEND3 (BioGRID) [PMID 34709266]; BICD2 (BioGRID) [PMID 34709266]; BIRC6 (BioGRID) [PMID 34709266]; BMAL1 (IntAct/BioGRID) [PMID 27173435]; BRCA2 (BioGRID) [PMID 34709266]; BRD4 (BioGRID) [PMID 34709266]; BUB1 (BioGRID) [PMID 34709266]; BUB1B (BioGRID) [PMID 34709266]; C15orf39 (BioGRID) [PMID 34709266]; CAMK2G (BioGRID) [PMID 34709266]; CASP8AP2 (BioGRID) [PMID 34709266]; CAVIN1 (IntAct/BioGRID) [PMID 27173435]; CCDC85C (BioGRID) [PMID 34709266]; CCDC88A (BioGRID) [PMID 34709266]; CCDC93 (IntAct/BioGRID) [PMID 27173435]; CCHCR1 (IntAct/BioGRID) [PMID 27173435]; CD14 (IntAct/BioGRID) [PMID 26496610]; CENPF (BioGRID) [PMID 34709266]; CEP131 (BioGRID) [PMID 34709266]; CEP44 (BioGRID) [PMID 34709266]; CEP63 (IntAct) [PMID 31413325]; CHD6 (BioGRID) [PMID 34709266]; CHD7 (BioGRID) [PMID 34709266]; CHD8 (BioGRID) [PMID 34709266].
PHF21A interacts with CIC (BioGRID) [PMID 34709266]; CIP2A (BioGRID) [PMID 34709266]; CKAP5 (BioGRID) [PMID 34709266]; CLOCK (IntAct/BioGRID) [PMID 27173435]; CRK (BioGRID) [PMID 34709266]; CRKL (BioGRID) [PMID 34709266]; CRTC1 (BioGRID) [PMID 34709266]; CRYBG3 (BioGRID) [PMID 34709266]; CSTPP1 (BioGRID) [PMID 34709266]; CUL4B (BioGRID) [PMID 34026424]; DCP1A (BioGRID) [PMID 34709266]; DENND4C (BioGRID) [PMID 34709266]; DIAPH3 (BioGRID) [PMID 34709266]; DNAJC13 (BioGRID) [PMID 34709266]; DOCK7 (BioGRID) [PMID 34709266]; DRG2 (BioGRID) [PMID 34709266]; DSP (BioGRID) [PMID 34709266]; DST (BioGRID) [PMID 34709266]; DVL1 (BioGRID) [PMID 34709266]; DVL2 (BioGRID) [PMID 34709266]; DVL3 (BioGRID) [PMID 34709266]; DZIP3 (IntAct/BioGRID) [PMID 27173435]; E2F6 (BioGRID) [PMID 34709266]; ECPAS (BioGRID) [PMID 34709266]; EHBP1 (BioGRID) [PMID 34709266].
PHF21A interacts with EIF4ENIF1 (BioGRID) [PMID 34709266]; EIPR1 (IntAct/BioGRID) [PMID 27173435]; ELAVL1 (BioGRID) [PMID 19322201]; ELP6 (BioGRID) [PMID 34709266]; EPS15 (BioGRID) [PMID 34709266]; ERC1 (BioGRID) [PMID 34709266]; ESCO2 (BioGRID) [PMID 18501190]; EXOC1 (IntAct/BioGRID) [PMID 28514442, 33961781]; EXOC4 (BioGRID) [PMID 34709266]; EXOSC8 (IntAct/BioGRID) [PMID 32296183]; FAM193A (BioGRID) [PMID 34709266]; FAR1 (BioGRID) [PMID 34709266]; FBRS (BioGRID) [PMID 34709266]; FEV (IntAct/BioGRID) [PMID 35140242]; FHIP1B (IntAct) [PMID 34882091]; FHL2 (IntAct/BioGRID) [PMID 32296183, 33961781]; FHL3 (IntAct/BioGRID) [PMID 25416956, 31515488, 32296183]; FLNA (BioGRID) [PMID 34709266]; FLNB (BioGRID) [PMID 34709266]; GAPVD1 (BioGRID) [PMID 34709266]; GCC2 (BioGRID) [PMID 34709266]; GEMIN2 (BioGRID) [PMID 34709266]; GEMIN4 (BioGRID) [PMID 34709266]; GIGYF2 (BioGRID) [PMID 34709266]; GIT2 (IntAct/BioGRID) [PMID 27173435].
PHF21A interacts with GOLGA3 (BioGRID) [PMID 34709266]; GOLGA5 (IntAct/BioGRID) [PMID 27173435, 34709266]; GOLGB1 (BioGRID) [PMID 34709266]; GPRASP2 (BioGRID) [PMID 34709266]; GRIPAP1 (IntAct/BioGRID) [PMID 27173435]; GSE1 (BioGRID) [PMID 34709266]; GTF2I (BioGRID) [PMID 12493763]; H2AX (BioGRID) [PMID 28242625]; H3-3A (IntAct) [PMID 20953165]; H3-3B (IntAct) [PMID 20953165]; H3-4 (BioGRID) [PMID 20953165]; H3C13 (BioGRID) [PMID 17687328]; H3C14 (BioGRID) [PMID 17687328]; H3C15 (BioGRID) [PMID 17687328]; H4C1 (BioGRID) [PMID 30804502]; H4C11 (BioGRID) [PMID 30804502]; H4C12 (BioGRID) [PMID 30804502]; H4C13 (BioGRID) [PMID 30804502]; H4C14 (BioGRID) [PMID 30804502]; H4C15 (BioGRID) [PMID 30804502]; H4C16 (BioGRID) [PMID 30804502]; H4C2 (BioGRID) [PMID 30804502]; H4C3 (BioGRID) [PMID 30804502]; H4C4 (BioGRID) [PMID 30804502]; H4C5 (BioGRID) [PMID 30804502].
PHF21A interacts with H4C6 (BioGRID) [PMID 30804502]; H4C8 (BioGRID) [PMID 30804502]; H4C9 (BioGRID) [PMID 30804502]; HAUS6 (IntAct/BioGRID) [PMID 27173435, 34709266]; HDAC1 (IntAct/DIP/BioGRID) [PMID 12032298, 15325272, 17687328, 23752268, 26496610, 28514442 and 3 more]; HDAC2 (IntAct/BioGRID) [PMID 12032298, 12493763, 15325272, 21258344, 23752268, 30737378 and 2 more]; HDAC5 (BioGRID) [PMID 34709266]; HIVEP1 (BioGRID) [PMID 34709266]; HMG20A (IntAct/BioGRID) [PMID 25639869, 26496610, 27173435, 28514442, 33961781]; HMG20B (IntAct/BioGRID) [PMID 12032298, 15325272, 26186194, 28514442, 33961781, 34709266]; HSPA6 (BioGRID) [PMID 34709266]; HUWE1 (BioGRID) [PMID 34709266]; ICE1 (BioGRID) [PMID 34709266]; IFT74 (BioGRID) [PMID 34709266]; IKBKG (BioGRID) [PMID 34709266]; INPP5F (BioGRID) [PMID 34709266]; IP6K3 (IntAct/BioGRID) [PMID 26496610]; IRAK1 (BioGRID) [PMID 34709266]; IRS2 (BioGRID) [PMID 34709266]; IRS4 (BioGRID) [PMID 34709266]; JMJD1C (BioGRID) [PMID 34709266]; JUN (IntAct/BioGRID) [PMID 27173435]; KAT14 (BioGRID) [PMID 34709266]; KDM1A (IntAct/DIP/BioGRID) [PMID 12032298, 12493763, 15325272, 16079794, 16140033, 17687328 and 4 more]; KDM2B (BioGRID) [PMID 34709266].
PHF21A interacts with KEAP1 (BioGRID) [PMID 34709266]; KIAA1671 (BioGRID) [PMID 34709266]; KIF14 (BioGRID) [PMID 34709266]; KIF15 (BioGRID) [PMID 34709266]; KIF20B (BioGRID) [PMID 34709266]; KIF22 (IntAct/BioGRID) [PMID 26496610]; KLC1 (BioGRID) [PMID 34709266]; KLF3 (IntAct/BioGRID) [PMID 35140242]; KLF8 (IntAct/BioGRID) [PMID 35140242]; KMT2B (BioGRID) [PMID 34709266]; KMT2D (BioGRID) [PMID 34709266]; KNL1 (BioGRID) [PMID 34709266]; KRT27 (BioGRID) [PMID 33961781]; KRT40 (IntAct/BioGRID) [PMID 25416956]; L3MBTL2 (BioGRID) [PMID 34709266]; L3MBTL3 (IntAct/BioGRID) [PMID 32296183, 34709266]; LLGL2 (IntAct/BioGRID) [PMID 26496610]; LMAN1 (BioGRID) [PMID 34709266]; LPXN (IntAct/BioGRID) [PMID 16189514]; LRBA (BioGRID) [PMID 34709266]; LRRC49 (BioGRID) [PMID 34709266]; LURAP1 (BioGRID) [PMID 33961781]; LUZP1 (BioGRID) [PMID 34709266]; MAML2 (BioGRID) [PMID 34709266]; MAP7D1 (BioGRID) [PMID 34709266].
PHF21A interacts with MAX (IntAct/BioGRID) [PMID 27173435]; MBIP (BioGRID) [PMID 34709266]; MCCC1 (BioGRID) [PMID 34709266]; MCCC2 (BioGRID) [PMID 34709266]; MCM7 (BioGRID) [PMID 34709266]; MECOM (BioGRID) [PMID 34709266]; MGA (BioGRID) [PMID 34709266]; MORC4 (BioGRID) [PMID 34709266]; MRTFA (BioGRID) [PMID 34709266]; MRTFB (BioGRID) [PMID 34709266]; MYC (BioGRID) [PMID 30415952]; MYCBP2 (BioGRID) [PMID 34709266]; MYH13 (IntAct/BioGRID) [PMID 26496610]; NAA40 (BioGRID) [PMID 33916271]; NAF1 (IntAct/BioGRID) [PMID 26496610]; NAV1 (BioGRID) [PMID 34709266]; NCKAP5L (IntAct/BioGRID) [PMID 27173435]; NDUFA10 (BioGRID) [PMID 34709266]; NDUFS7 (BioGRID) [PMID 34709266]; NEDD8 (BioGRID) [PMID 34709266]; NEFM (BioGRID) [PMID 34709266]; NEK1 (BioGRID) [PMID 34709266]; NEK9 (BioGRID) [PMID 34709266]; NELFCD (BioGRID) [PMID 34709266]; NOL4 (BioGRID) [PMID 34709266].
PHF21A interacts with NPAT (BioGRID) [PMID 34709266]; NUF2 (IntAct/BioGRID) [PMID 27173435]; NUP107 (BioGRID) [PMID 34709266]; NUP214 (BioGRID) [PMID 34709266]; NUP43 (BioGRID) [PMID 26912792]; NUP58 (IntAct/BioGRID) [PMID 26496610]; NUP62 (IntAct/BioGRID) [PMID 25416956, 31515488, 32296183, 33961781]; NUP62CL (BioGRID) [PMID 33961781]; NUP88 (BioGRID) [PMID 34709266]; OBI1 (BioGRID) [PMID 34709266]; OGT (BioGRID) [PMID 34709266]; OIP5 (IntAct/BioGRID) [PMID 27173435]; PAX6 (IntAct/BioGRID) [PMID 35140242]; PC (BioGRID) [PMID 34709266]; PCCA (BioGRID) [PMID 34709266]; PCCB (BioGRID) [PMID 34709266]; PCM1 (BioGRID) [PMID 34709266]; PCNT (BioGRID) [PMID 34709266]; PHF12 (BioGRID) [PMID 34709266]; PHLDB3 (IntAct/BioGRID) [PMID 27173435]; PKN3 (IntAct/BioGRID) [PMID 27173435]; PLEC (BioGRID) [PMID 34709266]; PLEKHA5 (BioGRID) [PMID 34709266]; PML (BioGRID) [PMID 34795231]; POLH (BioGRID) [PMID 34709266].
PHF21A interacts with POLRMT (BioGRID) [PMID 34709266]; PPFIA1 (BioGRID) [PMID 34709266]; PPM1F (BioGRID) [PMID 34709266]; PPP6R1 (BioGRID) [PMID 34709266]; PSMD1 (BioGRID) [PMID 34709266]; PSMD9 (IntAct/BioGRID) [PMID 27173435]; PTPN13 (BioGRID) [PMID 34709266]; PXN (BioGRID) [PMID 34709266]; PYCR3 (BioGRID) [PMID 34709266]; RABEP1 (BioGRID) [PMID 34709266]; RABGAP1 (BioGRID) [PMID 34709266]; RABGAP1L (IntAct/BioGRID) [PMID 27173435]; RABGEF1 (IntAct/BioGRID) [PMID 27173435]; RAD50 (BioGRID) [PMID 34709266]; RAD51 (BioGRID) [PMID 34709266]; RAF1 (BioGRID) [PMID 34709266]; RAI14 (BioGRID) [PMID 34709266]; RANBP2 (BioGRID) [PMID 34709266]; RAPGEF6 (BioGRID) [PMID 34709266]; RB1CC1 (BioGRID) [PMID 34709266]; RBBP8 (BioGRID) [PMID 34709266]; RBM11 (BioGRID) [PMID 34709266]; RBM15 (BioGRID) [PMID 34709266]; RBM20 (BioGRID) [PMID 34709266]; RBPJ (IntAct/BioGRID) [PMID 25609649, 36129980].
PHF21A interacts with RCOR1 (IntAct/DIP/BioGRID) [PMID 12032298, 15325272, 17687328, 26751641, 27173435, 33961781 and 1 more]; RCOR2 (BioGRID) [PMID 34709266]; RCOR3 (BioGRID) [PMID 34709266]; RESF1 (BioGRID) [PMID 34709266]; RET (BioGRID) [PMID 34709266]; RLF (BioGRID) [PMID 34709266]; RNF40 (BioGRID) [PMID 34709266]; RPAP3 (BioGRID) [PMID 34709266]; RPL38 (BioGRID) [PMID 34709266]; RPRD1A (IntAct/BioGRID) [PMID 27173435]; RPS11 (BioGRID) [PMID 34709266]; RPS27L (BioGRID) [PMID 34709266]; RREB1 (BioGRID) [PMID 34709266]; RUFY1 (BioGRID) [PMID 34709266]; S100PBP (BioGRID) [PMID 34709266]; SALL1 (BioGRID) [PMID 34709266]; SALL2 (BioGRID) [PMID 34709266]; SAMD1 (BioGRID) [PMID 34709266]; SCLT1 (IntAct/BioGRID) [PMID 26638075]; SEC16A (BioGRID) [PMID 34709266]; SEC23IP (BioGRID) [PMID 34709266]; SFMBT1 (BioGRID) [PMID 34709266]; SIN3B (BioGRID) [PMID 34709266]; SKA3 (BioGRID) [PMID 34709266]; SLC16A1 (BioGRID) [PMID 34709266].
PHF21A interacts with SNRNP40 (BioGRID) [PMID 37689310]; SOD1 (IntAct/BioGRID) [PMID 26496610]; SOX7 (IntAct) [PMID 35016035]; SOX8 (BioGRID) [PMID 34709266]; SP3 (IntAct/BioGRID) [PMID 32296183]; SPAG5 (BioGRID) [PMID 34709266]; SQSTM1 (BioGRID) [PMID 34709266]; SYNJ1 (BioGRID) [PMID 34709266]; TACC3 (BioGRID) [PMID 34709266]; TADA2A (BioGRID) [PMID 34709266]; TAF1 (BioGRID) [PMID 34709266]; TAF10 (BioGRID) [PMID 17643375]; TANGO6 (BioGRID) [PMID 34709266]; TBC1D15 (BioGRID) [PMID 34709266]; TBC1D4 (BioGRID) [PMID 34709266]; TBK1 (BioGRID) [PMID 34709266]; TET1 (BioGRID) [PMID 34709266]; TFPT (IntAct/BioGRID) [PMID 27173435]; THAP11 (IntAct/BioGRID) [PMID 27173435]; TIPARP (BioGRID) [PMID 35439318]; TMF1 (BioGRID) [PMID 34709266]; TNIP1 (BioGRID) [PMID 34709266]; TNKS1BP1 (BioGRID) [PMID 34709266]; TNRC6A (BioGRID) [PMID 34709266]; TNRC6B (BioGRID) [PMID 34709266].
PHF21A interacts with TOX4 (BioGRID) [PMID 34709266]; TP53BP2 (BioGRID) [PMID 34709266]; TPGS1 (BioGRID) [PMID 34709266]; TPM3 (BioGRID) [PMID 33961781]; TPR (BioGRID) [PMID 34709266]; TRAF1 (IntAct/BioGRID) [PMID 25416956, 31515488]; TRPS1 (BioGRID) [PMID 34709266]; TSHZ3 (BioGRID) [PMID 34709266]; TTC27 (BioGRID) [PMID 34709266]; TTC28 (BioGRID) [PMID 34709266]; TUFT1 (IntAct/BioGRID) [PMID 27173435]; TXNL1 (BioGRID) [PMID 34709266]; UBR4 (BioGRID) [PMID 34709266]; UBR5 (BioGRID) [PMID 34709266]; USO1 (BioGRID) [PMID 34709266]; USP24 (BioGRID) [PMID 34709266]; USP34 (BioGRID) [PMID 34709266]; UTRN (BioGRID) [PMID 34709266]; VPS4B (BioGRID) [PMID 34709266]; VPS50 (IntAct/BioGRID) [PMID 27173435]; VPS51 (IntAct/BioGRID) [PMID 27173435]; VPS53 (IntAct/BioGRID) [PMID 27173435]; WDCP (BioGRID) [PMID 34709266]; WDR26 (BioGRID) [PMID 34709266]; WDR6 (BioGRID) [PMID 34709266].
PHF21A interacts with WDR62 (BioGRID) [PMID 34709266]; WWOX (BioGRID) [PMID 34709266]; XRN1 (BioGRID) [PMID 34709266]; YEATS2 (BioGRID) [PMID 34709266]; YEATS4 (IntAct/BioGRID) [PMID 27173435]; ZBTB1 (BioGRID) [PMID 34709266]; ZBTB11 (BioGRID) [PMID 34709266]; ZBTB33 (BioGRID) [PMID 34709266]; ZBTB9 (BioGRID) [PMID 34709266]; ZCCHC8 (BioGRID) [PMID 34709266]; ZDBF2 (BioGRID) [PMID 34709266]; ZEB2 (BioGRID) [PMID 34709266]; ZFHX3 (BioGRID) [PMID 34709266]; ZFHX4 (BioGRID) [PMID 34709266]; ZFYVE16 (BioGRID) [PMID 34709266]; ZGRF1 (BioGRID) [PMID 34709266]; ZMIZ1 (BioGRID) [PMID 34709266]; ZMIZ2 (BioGRID) [PMID 34709266]; ZMYM2 (BioGRID) [PMID 32891193, 34709266]; ZMYM3 (BioGRID) [PMID 34709266]; ZMYND8 (BioGRID) [PMID 31753913, 34709266]; ZNF217 (BioGRID) [PMID 34709266]; ZNF318 (BioGRID) [PMID 34709266]; ZNF507 (BioGRID) [PMID 34709266]; ZNF516 (BioGRID) [PMID 34709266].
PHF21A interacts with ZNF536 (BioGRID) [PMID 34709266]; ZNF592 (BioGRID) [PMID 34709266]; ZNF687 (BioGRID) [PMID 34709266]; ZNF8 (BioGRID) [PMID 34709266]; ZYX (IntAct/BioGRID) [PMID 25416956, 29892012, 31515488]; ZZZ3 (BioGRID) [PMID 34709266].
PHF21A is in a complex with BRCA2 (CORUM) [PMID 11207365]; CHD3 (CORUM) [PMID 12493763]; CHD4 (CORUM) [PMID 12493763]; CTBP1 (CORUM) [PMID 16140033]; GSE1 (CORUM) [PMID 12493763, 16079794]; GTF2I (CORUM) [PMID 12493763]; HDAC1 (CORUM) [PMID 11171972, 11207365, 12032298, 12493763, 16079794, 16140033]; HDAC2 (CORUM) [PMID 11171972, 11207365, 12032298, 12493763, 16079794]; HMG20A (CORUM) [PMID 16140033]; HMG20B (CORUM) [PMID 11171972, 11207365, 12032298, 12493763, 16079794, 16140033]; HSPA1A (CORUM) [PMID 16140033]; HSPA1B (CORUM) [PMID 16140033]; KDM1A (CORUM) [PMID 11171972, 11207365, 12032298, 12493763, 16079794, 16140033]; MTA1 (CORUM) [PMID 12493763]; MTA2 (CORUM) [PMID 12493763]; PHF21B (CORUM) [PMID 16140033]; RBBP4 (CORUM) [PMID 12493763]; RBBP7 (CORUM) [PMID 12493763]; RCOR1 (CORUM) [PMID 11171972, 11207365, 12032298, 12493763, 16079794, 16140033]; RCOR3 (CORUM) [PMID 16140033]; RREB1 (CORUM) [PMID 16140033]; SIN3A (CORUM) [PMID 12493763]; ZMYM2 (CORUM) [PMID 12493763, 16079794, 16140033]; ZMYM3 (CORUM) [PMID 12493763]; ZNF217 (CORUM) [PMID 11171972, 12493763, 16079794, 16140033].
PHF21A is in a complex with ZNF516 (CORUM) [PMID 16079794].